pancreas_Yang09_24genes
Homo sapiens, GeneSigDB

24 Down-Regulated Genes in Both Bxpc-3 and PANC-1 Cells Treated by Bortezomib Compared with Control (at Least 5-Fold Greater)

Tissue: Pancreas
Study organism: Human
Platform: affy_U133A_2
Source paper: PMID 17714734, Table51

Genes (24):
OBSL1, AL928654.7, PSMB9, HPGD, ORAI3, FGFR3, CCDC85B, SAC3D1, THEM6, PYCARD, PIK3C2B, AC010531.1, TNS3, ENDOG, PCTP, ZBED8, DDB2, SLC26A2, IGFBP4, AAAS, DPM3, S100A4, TMEM80, TST
